Transcription factor: ZNF134 (zinc finger protein 134)
Species: Homo sapiens
Database: ChEA3 tissue library, brain
Content: genes co-expressed with the factor in samples of this tissue

Co-expressed genes (300):
CTD-2525I3.8, OR4D6, MRPS16P1, RP11-342M3.2, MRPL53P1, C14orf180, AC005779.2, COX5BP3, ZBED10P, RP11-12A20.8, TOPORS, SPATA46, BANF1P4, EVI2B, AP000641.1, ZNF473, ARG1, TCP11L2, AL022578.1, BMS1P2, CD200R1L, MYO1A, OSBPL11, KRTAP3-1, RSPRY1,
COX17P1, EIF4E2, VN1R76P, MT1XP1, LCOR, CTA-215D11.4, FAM47E, BRWD3, RPS4XP5, NUDT13, USP32, UGT1A1, RP11-626I20.1, ACVR2A, MAP2K4P1, NAV3, CTD-2370N5.3, MRPL42, TRAPPC13, AC068044.1, MAB21L4, KRT18P31, RP11-486M3.3, ZNF577, CCDC71,
EIF4E, CLEC17A, OR6W1P, PDCD4, RPL7L1P10, IL12B, TRIM59, GCSAML, TMEM184C, NUCLEOLINP1, ZNF334, LRRC25, ZNF91, RP11-146F11.4, ATXN7L1, PDXDC1, SPICE1, LTV1P1, UBE2V1P1, LMO7DN, RP11-203I2.2, NAIP, RP11-526A4.1, TP53BP1, ZNF532,
WDR35, GADL1, RP11-749H20.3, SPDYE2, ABHD10, CTD-2554C21.2, RDH16, FAM106C, LDHAL6CP, TRAPPC3L, ZBTB43, TAF5, SPDYE16, ZNF292, RP11-798K23.5, CNGB1, ZNF12, GNRHR, ICE2, RP11-468N14.11, MGAT4EP, ST18, EXT2, PLG, OGA,
IDH1, RP11-384K6.6, SLC5A5, MAGI1, WDFY1, ACBD3, TSC1, FAM106A, RP11-153M7.3, OR6F1, VDAC3, REV3L, RP11-307A17.2, ATAD1, UBA6, DOK5, ACSM2A, KRT8P39, TIGD1, CAPS2, ZFP90, TTC3, PHIP, ZFP42, ZNF812P,
AK3P4, RPL6P5, SRPRB, RIMKLB, LIG4, KIR2DL4, BMS1P1, ZNF124, POTEC, EHBP1, CAVIN4, HSPE1P13, OLA1P3, ZNF518B, ZNF548, RP13-346H10.2, TPH2, PGAP1, DPH3, ZNF638, GALR1, CHD9, SREK1, ZNF850, APELA,
C12orf60, RANP7, CYSLTR1, RBBP6, TIMCCP1, CENPIP1, SIGLEC8, KCNE4, RP1-76C18.1, TECRL, SLC44A5, GAPDHP62, RP11-434J24.2, M1AP, POU5F2, CSNK1A1, ANKAR, ALPK1, SP3, SLC34A2, ORC4, CLLU1, ANKRD10, RP11-16E18.1, SSX3,
METTL21EP, KLHL7, LDHB, AGO4, EPM2AIP1, RP1-128O3.5, GNE, FAM238B, RP11-235G24.2, CAND1, MMRN2, C5orf22, TOR1AIP2, PPIP5K2, ABCD1P5, EXD2, KANSL1, IVNS1ABP, CUL5, ARID2, MIER3, STMN1, TMEM41B, PRDM14, PARP15,
AASS, TASP1, ZNF726, AGO1, ZNF563, SRSF6, ASB4, WSB1, CBR4, ZNF780A, GPATCH2L, ZSCAN30, NFIA, PPM1D, BAZ2B, CDH17, CRACR2A, UGT2B15, KLRF1, TULP1, DDX5, AC007906.1, ZNF567, EPPIN, COLEC11,
YWHAZ, SEC14L1P1, ABCC9, ASTN2, KCNT2, RP11-484L7.2, SLC5A1, ERVW-1, OPRM1, MMP8, LCLAT1, SESTD1, TCAF2, AKR1B15, RP11-572P18.1, NIBAN3, JKAMP, LINC02210, HSD17B2, FAM13A, RGPD5, TMEM138, MYOM3, SIM1, GOSR2,
PCK1, POGZ, RP11-288G3.4, SAR1A, ZNF33B, LRP12, PCDHA4, HEY1, KLHL28, MCOLN3, NUP107, RPL35AP31, CCDC169, DMTF1, FZD3, THUMPD1, FNBP1L, N4BP2L2, ACTL11P, HEATR5A, GPR12, DELEC1, ZBTB20, TMPRSS11B, MAP1B,
TMEM33, DHX15, ZMYM2, HCAR1, PRKAA2, RASEF, MAGED2, ANKRD36C, RANBP17, ATP10B, CLN5, TCF23, TTLL5, PSMD5, MORC4, FSIP2, VNN3P, CLEC4C, AKAP13, ADH4, ZNF782, LINC02898, AC011816.1, TLK1, RP4-635E18.9
